Relations of Homo sapiens ARHGAP28 in curated interaction databases, through Pathway Commons

ARHGAP28 interacts with CALD1 (IntAct) [PMID 30021884]; HSPB1 (IntAct) [PMID 25277244]; MTNR1A (IntAct) [PMID 26514267]; MTNR1B (IntAct) [PMID 26514267]; SLC25A5 (IntAct) [PMID 30021884]; VIRMA (BioGRID) [PMID 29507755].